# telomere cap complex

Organism: Homo sapiens
Source: Harmonizome dataset GO Cellular Component Annotations
Set type: cellular component
Association: gene-cellular component associations from curated gene annotations
Measurement: association by literature curation

A complex of DNA and protein located at the end of a linear chromosome that protects and stabilizes a linear chromosome. (Gene Ontology, GO_0000782)

Genes (12):
ACD, CTC1, POT1, STN1, TEN1, TERF1, TERF2, TERF2IP, TERT, TINF2, XRCC5, XRCC6

Link: http://amigo.geneontology.org/amigo/term/GO:0000782
